# KM12

Organism: Homo sapiens
Source: Harmonizome dataset CCLE Cell Line Gene Mutation Profiles
Set type: cell line
Association: gene-cell line associations by mutation of gene in cell line
Measurement: gene mutation by hybrid capture sequencing

Human colon carcinoma cell line. (BRENDA Tissue and Enzyme Source Ontology, BTO_0003172)

Genes (354):
AAK1, ABCA3, ABCC3, ABCC4, ABI1, ABL2, ACACB, ACOXL, ACVR1B, ACVR1C, ACVR2A, ACVRL1, ADAM17, ADAM28, ADAM29, ADAMTS18, ADAMTS19, ADGRG4, ADK, AFDN, AKAP12, ALPK1, ALPK2, APBB1IP, APC,
ARHGAP29, ARHGEF7, ARID1A, ASTN1, ATF1, ATIC, ATM, AXIN1, AXL, BAX, BCKDK, BCL10, BCL11B, BCL2L2, BCL9, BCR, BIRC6, BLNK, BMPR1A, BMPR2, BRAF, BRCA2, BRD4, BRDT, BTRC,
BUB1, CAD, CASP2, CASP4, CASP8, CBL, CD79B, CDC42BPA, CDC42BPG, CDH11, CDH3, CDK1, CDK20, CDKL3, CEP43, CHD1, CHD9, CHEK1, CHEK2, CIT, CLK2, CLTCL1, CNTN1, CNTN5, CNTN6,
COL1A1, CREBBP, CSMD3, CSNK1G3, CSPG4, CTNNB1, CYB5R4, CYP24A1, DAPK1, DBF4, DBN1, DLL1, DST, DYRK1A, DYRK3, EIF2AK3, EIF2AK4, EIF4G1, EIF5A2, ELAVL1, ELN, EP300, EPHA4, EPHA6, EPHA7,
EPHB3, EPS15, ERBB2, ERBB3, ERBB4, ERLIN2, ERN1, ETV1, F8, FANCA, FANCI, FBN1, FES, FGFR3, FIP1L1, FLI1, FLT4, FMN2, FN1, FOXP1, FSCB, GLI1, GLYAT, GNAS, GOPC,
GPR119, GPR87, GRIA3, GRIN2A, GRIN2B, GRK4, GSK3B, GUCY2C, HAPLN1, HASPIN, HBD, HDAC1, HDAC2, HDAC4, HECW1, HIF1A, HIP1, HOXD10, HOXD11, HSP90AB1, HSPB8, HUNK, IFNB1, IKZF1, ILK,
INSR, ITGA10, ITGA7, ITPR1, JAG2, KALRN, KAT6B, KAT7, KCNH2, KDM5A, KDM6A, KIAA1549, KMT2A, KMT2C, KSR1, KTN1, LAMA1, LATS1, LATS2, LCK, LIF, LIFR, LRP2, LRRC2, LRRC7,
LRRK2, LTK, LYN, MALT1, MAML1, MAML3, MAP2K6, MAP3K4, MAP3K5, MAP3K6, MAP3K7, MAP3K9, MAP4K1, MARK1, MARK3, MARK4, MAST2, MAST4, MCM3AP, MCM4, MDM4, MECOM, MGA, MSH2, MSH3,
MTMR11, MTOR, MYB, MYD88, MYH11, MYLK, MYLK2, N4BP2, NAV3, NCAM1, NCOA3, NEK1, NEK3, NEK6, NEK8, NEK9, NF1, NIN, NIPBL, NLRP3, NOTCH2, NPAP1, NPAT, NPM1, NPR1,
NPR2, NR1H2, NUP214, NYNRIN, OBSCN, P2RX7, PARP1, PAX3, PAX7, PAXIP1, PCDH15, PCM1, PDCD11, PDK1, PDK3, PEAK1, PER1, PHF3, PHKG1, PI4KB, PIK3C2A, PIK3C2G, PIK3R1, PIP4K2B, PLCB2,
PLD1, PLEKHA5, PLK2, PLK3, PMS1, PORCN, PPARD, PPARG, PPM1E, PPP1R3A, PRG4, PRKCE, PRKD3, PRKDC, PRKG1, PRKG2, PSEN2, PSMA4, PTCH1, PTCH2, PTEN, PTK2, PTPRU, PTTG1, PXK,
RAD50, RAG1, RAPGEF2, RASA3, RASGRF1, RBL1, RBL2, RBM15, RECQL4, RHOA, RIMS2, RNASEL, ROBO1, ROBO2, ROCK1, RPL22, SCYL2, SEPTIN3, SIK2, SIRT1, SLC29A1, SMC2, SNRK, SORL1, SOS1,
SP140, SPEG, SPEN, SRPK1, SRPK2, STAG3, STAR, STAT6, STK25, STK3, STK31, STK32C, STKLD1, STRADA, SYK, TAF1L, TAOK3, TCF12, TG, TGFB2, TGFBR2, TLK1, TLR3, TMEM123, TMPO,
TNN, TP53, TPM4, TPR, TRIB2, TRIM33, TRIM36, TRIM42, TRIO, TRRAP, TSC1, TSSK2, TTK, TTN, UBE2O, UBE3B, UBR5, ULK4, URB2, USP6, VEGFC, VPS13B, VRK2, WDHD1, WRN,
XPA, ZAP70, ZBTB16, ZMYM2
